mitotic spindle astral microtubule
Candida albicans SC5314, Gene Ontology annotations

Any of the mitotic spindle microtubules that radiate in all directions from the spindle poles and are thought to contribute to the forces that separate the poles and position them in relation to the rest of the cell.

Identifier: GO:0061673
Parent terms: is a astral microtubule; part of mitotic spindle
Child terms with annotated genes: mitotic spindle astral microtubule end (1)
Aspect: cellular component
Evidence codes: IBA biological aspect of ancestor; IEA electronic annotation

Genes annotated directly (2):
- CAALFM_C111250WA (microtubule-binding protein): located in, IEA
- KIP3 (tubulin-dependent ATPase): is active in, IBA

Further genes annotated to more specific terms (1):
CAALFM_C307770CA
